Compound: XL820
Species: Homo sapiens
Database: DGIdb

Targets (6):
- FLT1 (fms related receptor tyrosine kinase 1): TdgClinicalTrial
- FLT4 (fms related receptor tyrosine kinase 4): TdgClinicalTrial
- KDR (kinase insert domain receptor): inhibitor; MyCancerGenome, TALC, TdgClinicalTrial
- KIT (KIT proto-oncogene, receptor tyrosine kinase): inhibitor; MyCancerGenome, TALC, TdgClinicalTrial
- PDGFRA (platelet derived growth factor receptor alpha): TdgClinicalTrial
- PDGFRB (platelet derived growth factor receptor beta): inhibitor; MyCancerGenome, TALC, TdgClinicalTrial
